Organism: Homo sapiens
Source: miEAA, miRPathDB GO Biological process mature

microRNAs (3):
hsa-miR-130a-3p, hsa-miR-335-5p, hsa-miR-206

microRNA set: digestion
